# tRNA 3'-end processing

Organism: Nakaseomyces glabratus CBS 138
Source: Gene Ontology annotations
Aspect: biological process
Evidence codes: IEA electronic annotation

The process in which the 3' end of a pre-tRNA molecule is converted to that of a mature tRNA.

Genes annotated directly (2):
- CAGL0H08415g: acts upstream of or within, IEA
- CAGL0H07975g: acts upstream of or within, IEA

Further genes annotated to more specific terms (1):
- CCA1 (tRNA adenylyltransferase)

Identifier: GO:0042780
Synonyms: tRNA 3' processing
Parent terms: is a tRNA processing; is a RNA 3'-end processing
Child terms with annotated genes: tRNA 3'-terminal CCA addition (1); mitochondrial tRNA 3'-end processing (1)
